# regulation of synaptic transmission, dopaminergic (GO:0032225)

Organism: Homo sapiens
Source: miEAA, GO Annotations indirect mature

microRNAs (13):
hsa-miR-30c-2-3p hsa-miR-1291 hsa-miR-6873-5p hsa-miR-6788-5p hsa-miR-6791-5p hsa-miR-4292 hsa-miR-30c-1-3p hsa-miR-514b-5p hsa-miR-6878-5p hsa-miR-3192-5p hsa-miR-8085 hsa-miR-6775-3p hsa-miR-6731-5p
